GO term: bicarbonate transmembrane transporter activity
Species: Rattus norvegicus
Database: Gene Ontology annotations
Description: Enables the transfer of bicarbonate from one side of a membrane to the other. Bicarbonate is the hydrogencarbonate ion, HCO3-.
Identifier: GO:0015106
Synonyms: hydrogencarbonate transmembrane transporter activity
Parent terms: is a transmembrane transporter activity
Child terms with annotated genes: sulfate:bicarbonate antiporter activity (2); monoatomic cation:bicarbonate symporter activity (12); bicarbonate:monoatomic anion antiporter activity (16); bicarbonate channel activity (3)
Aspect: molecular function
Evidence codes: IBA biological aspect of ancestor; IEA electronic annotation; ISO sequence orthology; ISS sequence or structural similarity

Genes annotated directly (8):
- Cftr (CF transmembrane conductance regulator): enables, ISS; ISO
- Slc26a10 (solute carrier family 26, member 10): enables, IBA
- Slc26a3 (solute carrier family 26 member 3): enables, ISS; IEA; ISO
- Slc4a1 (solute carrier family 4 member 1 (Diego blood group)): enables, ISS; ISO
- Slc4a10 (solute carrier family 4 member 10): enables, IEA
- Slc4a11 (solute carrier family 4 member 11): enables, IBA; IEA; ISO
- Slc4a7 (solute carrier family 4 member 7): enables, IEA
- Slc4a8 (solute carrier family 4 member 8): enables, IEA; ISO

Genes annotated directly: enables, ISO (4):
Slc4a3, Slc26a7, Slc26a6, Slc26a9

Further genes annotated to more specific terms (19):
Slc4a5, Slc39a4, Slc26a4, Best2, Slc26a11, Slc26a8, Slc4a4, Slc39a10, Slc39a14, Slc4a2, Slc26a5, Slc4a9, Slc26a2, Slc39a8, Slc39a5, Slc26a1, Best1, Slc39a6, Best4
